Organism: Homo sapiens
Source: Rat Genome Database disease ontology annotations
Evidence codes: EXP inferred from experiment; IAGP association of genotype and phenotype; ISO sequence orthology

Genes annotated directly (42):
- CAT (catalase): ISO PMID:16938375
- FTH1 (ferritin heavy chain 1): EXP from CTD PMID:39954839
- GSTM1 (glutathione S-transferase mu 1): IAGP PMID:27220440 | susceptibility, IAGP PMID:8923609
- ADD3 (adducin 3): EXP from CTD PMID:19784758
- EPHX1 (epoxide hydrolase 1): susceptibility, IAGP PMID:17022435
- PON1 (paraoxonase 1): EXP from CTD PMID:21329748
- PRKCD (protein kinase C delta): EXP from CTD PMID:22512859
- GABRR2 (gamma-aminobutyric acid type A receptor subunit rho2): EXP from CTD PMID:19784758
- CYP3A5 (cytochrome P450 family 3 subfamily A member 5): EXP from CTD PMID:21225912
- NFE2L2 (NFE2 like bZIP transcription factor 2): EXP from CTD PMID:20211941
- CD3D (CD3 delta subunit of T-cell receptor complex): EXP from CTD PMID:19784758
- NQO1 (NAD(P)H quinone dehydrogenase 1): EXP from CTD PMID:20849151
- ABCG2 (ATP binding cassette subfamily G member 2 (JR blood group)): susceptibility, IAGP PMID:17938643
- TGM1 (transglutaminase 1): EXP from CTD PMID:19784758
- ADRA1B (adrenoceptor alpha 1B): EXP from CTD PMID:19125850
- GSTP1 (glutathione S-transferase pi 1): susceptibility, IAGP PMID:17022435
- BCHE (butyrylcholinesterase): EXP from CTD PMID:21620937
- DRD2 (dopamine receptor D2): ISO PMID:19576243
- TIMP3 (TIMP metallopeptidase inhibitor 3): EXP from CTD PMID:19784758
- RNASE6 (ribonuclease A family member 6): EXP from CTD PMID:19784758
- CRISPLD2 (cysteine rich secretory protein LCCL domain containing 2): EXP from CTD PMID:19784758
- IL10 (interleukin 10): treatment, ISO PMID:23916895
- ADCYAP1 (adenylate cyclase activating polypeptide 1): EXP from CTD PMID:29604313
- PLAT (plasminogen activator, tissue type): EXP from CTD PMID:19442825
- SNHG12 (small nucleolar RNA host gene 12): EXP from CTD PMID:35410500
- ABCB1 (ATP binding cassette subfamily B member 1): EXP from CTD PMID:12352921 | susceptibility, IAGP PMID:17938643
- MTOR (mechanistic target of rapamycin kinase): EXP from CTD PMID:16955484
- EGLN1 (egl-9 family hypoxia inducible factor 1): EXP from CTD PMID:29471019
- LAT (linker for activation of T cells): EXP from CTD PMID:19784758
- SLC18A2 (solute carrier family 18 member A2): ISO PMID:19798748
- IGF1R (insulin like growth factor 1 receptor): IAGP PMID:20864405
- ST8SIA1 (ST8 alpha-N-acetyl-neuraminide alpha-2,8-sialyltransferase 1): EXP from CTD PMID:19784758
- FOS (Fos proto-oncogene, AP-1 transcription factor subunit): EXP from CTD PMID:19220411
- ALOX5AP (arachidonate 5-lipoxygenase activating protein): EXP from CTD PMID:19784758
- BCL2L1 (BCL2 like 1): EXP from CTD PMID:19784758
- CASP3 (caspase 3): EXP from CTD PMID:21972528
- SRSF5 (serine and arginine rich splicing factor 5): EXP from CTD PMID:19784758
- CCK (cholecystokinin): EXP from CTD PMID:19784758
- NLRP3 (NLR family pyrin domain containing 3): EXP from CTD PMID:32014472
- EPHA4 (EPH receptor A4): ISO PMID:10336070
- PTGES3 (prostaglandin E synthase 3): EXP from CTD PMID:29471019
- P2RX1 (purinergic receptor P2X 1): EXP from CTD PMID:19784758

Further genes annotated to more specific terms (174):
ABAT, AIF1, AKAP9, ALAD, ALDH2, ANK3, ANKK1, APOE, AQP9, ARHGEF10, AS3MT, ATP13A2, ATXN7, AVP, BNIP3, BPIFA1, C3, C5, CACNA1D, CAMK2A, CCL20, CCL3L3, CCL4, CCRL2, CD44,
CD83, CDKN1A, CIRBP, CNR1, COMT, CRHR1, CRP, CTSB, CXCL2, CXCL3, CYP1A2, CYP2D6, DBN1, DDC, DIO3, DNMT1, DNMT3B, DRD1, DRD3, EGR1, EHMT2, EP300, ERCC1, ERCC3, ERCC4,
FOSB, FOXO4, GABRB3, GABRG2, GAD1, GADD45B, GCH1, GDNF, GLUL, GOLGA4, GRIN2B, GRK6, GRM5, GSK3B, GSR, HDAC2, HDAC4, HECTD4, HOMER1, HSD11B2, HSPA1B, HTR1A, HTR2A, HTT, ID2,
IER3, IFNG, IGF1, IGF2, IGF2BP2, IL16, IL17A, IL1A, IL1B, IL1RN, INPP5A, INS, JUN, KCNJ2, KRT10, MAPT, MAT2A, MECP2, METTL14, MFN2, MINPP1, MIR145, MIR155, MIR326, MIR7-3,
MT1A, MTHFR, MTR, N4BP2L2, NDUFB8, NGF, NOS1, NOS2, NPY5R, NR3C1, NR3C2, NR4A2, OPRK1, OPRL1, PDE4B, PDYN, PELI1, PENK, PER2, PFKFB3, PIAS1, PNOC, PNP, POMC, PPP1R1B,
PRKN, PRL, PTEN, PTGS2, PTX3, RASGRF1, RELA, RFX3, RGS1, RGS4, RGS9, RHOA, RNF20, RPS6KA1, RUFY3, S100B, SETD7, SFPQ, SKIL, SLC25A12, SLC29A1, SLC30A10, SLC31A1, SLC39A14, SLC39A8,
SLC6A1, SLC6A3, SLC6A4, SNCA, SOD2, SOX18, SRP68, SSBP1, TAF1D, TH, TLR4, TNF, TNFAIP6, TNIK, TP53, TRA2A, TRAPPC10, UBE2E1, UBE3A, USO1, USP13, ZFAND6, ZNF267, ZNF331

Disease: toxic encephalopathy
A nervous system disease that results from exposure to neurotoxicants and is characterized by an altered mental status, memory loss, and visual problems.
Identifier: DOID:3602
Synonyms: nervous system poisoning; neurotoxic disorder; neurotoxic disorders; Neurotoxicity Syndrome; neurotoxicity syndromes; Neurotoxin Disease
Parent terms: is a syndrome; is a nervous system disease; is a Poisoning
Child terms with annotated genes: Heavy Metal Poisoning, Nervous System (90); MPTP Poisoning (3); Alcohol-Induced Disorders, Nervous System (64); Drug-Induced Dyskinesia (33)
